Organism: Canis lupus familiaris
Source: Gene Ontology annotations
Aspect: biological process
Evidence codes: IEA electronic annotation

Genes annotated directly (1):
- SLC9B2 (solute carrier family 9 member B2): involved in, IEA

GO term: lithium ion transport
The directed movement of lithium ion into, out of or within a cell, or between cells, by means of some agent such as a transporter or pore.
Identifier: GO:0010351
Synonyms: lithium transport
Parent terms: is a metal ion transport
